clathrin complex
Homo sapiens, Harmonizome dataset COMPARTMENTS Text-mining Protein Localization Evidence Scores

A protein complex that consists of three clathrin heavy chains and three clathrin light chains, organized into a symmetrical three-legged structure called a triskelion. In clathrin-coated vesicles clathrin is the main component of the coat and forms a polymeric mechanical scaffold on the vesicle surface. (Gene Ontology, GO_0071439)

Set type: cellular component
Association: protein-cellular component associations from automated text-mining of biomedical literature
Measurement: association by text-mining

Genes (297):
SNAP91, EPS15, DNAJC6, CLTC, TF, HSPA8, CAV1, HIP1, CLINT1, HIP1R, PICALM, EPN1, DAB2, AP2B1, AMPH, AP2M1, ARF6, ARRB2, ARRB1, AP1M2, EEA1, DNM2, TFRC, GAK, SYNJ1,
CLTB, SNX9, AAK1, DNM1, ARF1, CLTA, M6PR, ALK, CDKN2A, TACC3, HERC1, SH3GL2, SYNRG, GGA1, DNAH8, LDLR, STON2, AFTPH, NECAP1, MLLT10, LRP2, AP2S1, FCHO1, FLOT1, OCRL,
ITSN2, BIN1, FGF19, SCYL2, LAMP1, TOM1, TOM1L1, EGFR, SRC, ADRB2, IGF2R, CTTN, AP2A1, HSPA4, EPN3, GSTM1, TNK2, HTT, GGA2, CBL, CKAP5, CDC42, TGOLN2, HGS, RABEP1,
CCDC83, SMAP2, INPP5B, TFAP2A, FCHO2, BAIAP2L2, LDLRAP1, PACS1, CALY, MYO6, TSG101, DNM3, RAB22A, GRB2, FLOT2, SAR1A, ARF3, GPR19, STX6, SPTLC3, NSF, BRD8, PAK1, SNX30, CALM2,
CALM3, CALM1, GRK2, SFTA2, EHD1, RAP2B, AP1M1, RAB1B, CD63, BATF2, MIR217, TOM1L2, ARR3, SYT1, ZBTB3, CAV2, PIP5K1C, CLTCL1, STAM, RNF216, EPN2, DENND1A, CMTM7, DGCR2, RAC1,
VTI1B, CSN1S1, LAMP2, RFTN1, RAC3, SNX21, PKN1, TOLLIP, CD209, SYK, WASF1, ANXA2, EPS15L1, LRP6, CLVS1, PCMT1, SORT1, PACSIN1, UBASH3A, SYP, ACAP1, HERC3, INS, PRNP, PI4K2A,
AP2A2, AP1S1, RAB12, AP1G1, PACSIN3, ALB, AKT1, PTAFR, AQP2, ST8SIA2, CAVIN3, VPS35, LMBR1, CTSD, CD55, CYTH3, DNM1L, APPL1, RAB11FIP4, ATP11A, ANXA7, STAM2, ARC, EXOC3, CD2AP,
DENND3, PI3, APPBP2, FIG4, TBX1, VPS39, TPM3, GPR107, SAG, DMKN, PEAR1, SCD, IQSEC1, PACSIN2, ARFGEF1, CAVIN1, MYLIP, CSNK2B, DENND1C, CHRM1, TBC1D5, EZR, RAB5A, PIGR, HOXA5,
GIT1, GPR135, PGRMC1, SHOC2, GALR2, SNX5, PIP4K2A, VAMP2, STAB2, NPC1L1, TJP1, PCSK9, SH3BP4, RAC2, WAS, EHD2, PMM1, SPG11, BST2, BDP1, SYS1, COPZ2, ACKR5, RAB34, GALR1,
DENND5A, MIR214, CXADR, CD59, AP1S2, ADCYAP1R1, PRCC, AP1B1, CLDN7, AP1G2, USP8, CAV3, ZFYVE16, RAB35, EHBP1, ARF4, SNX15, MAP4, C1GALT1, GABARAP, DCTN4, DOT1L, OCLN, TFE3, WNT3A,
SNX18, F11R, VCL, VAMP4, IGF1R, CLCN3, CD4, BLOC1S1, CDH1, KREMEN1, TMC6, NGF, GLP2R, LYN, DNMBP, INPP5A, JAKMIP1, TFG, CACNA1B, OR3A1, MAP2, ATP6V0D2, NAPA, NPM1, CRHR2,
STX10, ASAP2, NOTCH1, MET, UBE2J1, SNX33, ANKRD23, BCR, VCP, PLCE1, ARFIP1, VSNL1, XYLT2, ANXA6, ICAM3, MAPT, KIFC2, ATP6V1B2, FURIN, CLDN1, CYSLTR1, BLOC1S3
